Relations of Homo sapiens BLZF1 in MSigDB transcription factor motif sets, through Pathway Commons

BLZF1 has its expression controlled by ELK1; MEIS1; RFX1; SP1; STAT5B.